Chloroplast chromosome
Homo sapiens, Enrichr library Jensen COMPARTMENTS

Set type: proteins located in a subcellular compartment
Resource: http://compartments.jensenlab.org/

Genes (10):
- ADCY10 (adenylate cyclase 10)
- HPSE (heparanase)
- ATP5F1E (ATP synthase F1 subunit epsilon)
- HSPA4 (heat shock protein family A (Hsp70) member 4)
- MT-CYB (mitochondrially encoded cytochrome b)
- MT-TF (mitochondrially encoded tRNA phenylalanine)
- HNMT (histamine N-methyltransferase)
- DNPH1 (2'-deoxynucleoside 5'-phosphate N-hydrolase 1)
- YY1 (YY1 transcription factor)
- EEF1A1 (eukaryotic translation elongation factor 1 alpha 1)
